# IKZF5

Organism: Homo sapiens
Source: miEAA, NPInter precursor

microRNAs (8):
hsa-mir-181c, hsa-mir-181d, hsa-mir-194-2, hsa-mir-222, hsa-mir-30c-1, hsa-mir-32, hsa-mir-421, hsa-mir-6807
